larval DA2 motor neuron
Drosophila melanogaster, Alliance of Genome Resources curated wild-type expression

Larval motor neuron that innervates dorsal acute muscle 2 (muscle 2) via type Ib synapses (Landgraf et al., 1997; Hoang and Chiba, 2001; Meng et al., 2019). It is the third-born U neuron, developing from the third ganglion mother cell that differentiates from neuroblast NB7-1 (Cleary and Doe, 2006; Seroka et al., 2020). It has a monopolar morphology and its dendrites remain ipsilateral (Seroka and Doe, 2019; Meng et al., 2019).

Identifier: FBbt:00001567
Synonyms: MN2-Ib; U3 motor neuron; U3 neuron
Parent terms: is a U neuron; is a type Ib motor neuron; is a larval internal muscle motor neuron
Child terms with annotated genes: larval A1-7-innervating DA2 motor neuron (2)

Genes expressed here (5):
- grn (grain): (embryonic stage 13, in situ reporter) PMID:16540509; (embryonic stage 14, in situ reporter) PMID:16540509; 1 more
- zfh2 (Zn finger homeodomain 2): (embryonic stage 16, immunohistochemistry) PMID:22219354
- eve (even skipped): (embryonic stage 16, immunohistochemistry) PMID:22219354
- per (period): (embryonic stage 16, in situ reporter) PMID:20558325; (embryonic stage 17, in situ reporter) PMID:20558325
- Kr (Kruppel): (embryonic stage 16, immunohistochemistry) PMID:22219354
